Obesity
Homo sapiens, Harmonizome dataset HuGE Navigator Gene-Phenotype Associations

OMIM mapping confirmed by DO. [SN]. (Human Disease Ontology, DOID_9970)

Set type: phenotype
Association: gene-phenotype associations by automated GWAS curation
Measurement: genetic association by text-mining

Genes (1236):
A2M AATF ABCA1 ABCB1 ABCB11 ABCB5 ABCC8 ABCG8 ABO ABR ACACA ACACB ACADM ACADSB ACADVL ACAT1 ACAT2 ACE ACKR1 ACKR3 ACLY ACOX1 ACP1 ACSL4 ACSL5
ACSM3 ACTG1 ACTR2 ACVR1 ACVR1B ACVR1C ACVR2A ACVR2B ACVRL1 ADAM17 ADAMTS1 ADAMTS13 ADAMTS9 ADAMTS9-AS2 ADCY3 ADCY5 ADCY9 ADCYAP1 ADD1 ADIPOQ ADIPOR1 ADIPOR2 ADK ADM ADRA1A
ADRA1B ADRA2A ADRA2B ADRB1 ADRB2 ADRB3 AFF2 AFP AGER AGPAT2 AGRP AGT AGTR1 AGTR2 AHI1 AHSG AIF1 AIRE AKR1A1 AKR1C1 AKR1C2 AKR1C3 AKT1 AKT2 AKT3
AKTIP ALAS1 ALDH1B1 ALDH2 ALMS1 ALOX12 ALOX15 ALOX5AP ALPL AMD1 AMH AMHR2 AMPD1 ANGPT1 ANGPTL4 ANGPTL6 ANKH ANKK1 ANOS1 APCS APLN APOA1 APOA2 APOA4 APOA5
APOB APOBR APOC1 APOC3 APOC4 APOE APOL1 APOL3 APOM APPL1 APPL2 AQP7 AR ARAP1 ARG1 ARHGAP11A ARHGAP35 ARL15 ARL6IP1 ARNT2 ARRB2 ASL ASNS ASS1 ATF3
ATG9B ATP2A1 ATP2B1 ATXN2 AVPR1A AZGP1 B3GNT5 BABAM2 BACH2 BBS1 BBS10 BBS2 BBS4 BBS9 BCAT1 BCDIN3D BCHE BDKRB2 BDNF BEGAIN BHMT BMAL1 BMP10 BMP15 BMP2
BMP3 BMP4 BMP5 BMP6 BMP7 BMP8B BMPR1A BMPR1B BMPR2 BRCA1 BRCA2 BSCL2 BSX BUB3 C4BPA C5 C5AR1 C6 CA10 CADM2 CALD1 CALM2 CALM3 CAMK1D CAPN10
CAPN5 CARD9 CARTPT CASP8 CASQ1 CASR CAST CAT CBR3 CBS CBY1 CCDC85A CCK CCL11 CCL2 CCL4 CCL5 CCL7 CCN1 CCN2 CCND1 CCR3 CCR5 CD14 CD33
CD36 CD40LG CDC123 CDH12 CDH13 CDK12 CDK4 CDKAL1 CDKN2A CDKN2B CEBPA CEBPB CEBPD CELF1 CEP70 CES1 CES2 CETP CFH CGA CGB5 CHAC1 CHFR CHI3L1 CHRM3
CHRNA1 CHRNA10 CHRNA2 CHRNA3 CHRNA4 CHRNA5 CHRNA6 CHRNA7 CHRNA9 CHRNB1 CHRNB2 CHRNB3 CHRNB4 CHRND CHRNE CHRNG CHST8 CHUK CIDEA CITED4 CLOCK CLPS CNR1 CNTF COBLL1
COL15A1 COL18A1 COL21A1 COL4A1 COL4A3 COL7A1 COL9A3 COMT CPE CPEB4 CPT1A CPT1B CRB1 CRH CRHR1 CRHR2 CRP CRTC1 CRY1 CRY2 CSF2 CSK CSNK1E CST3 CSTA
CTHRC1 CTLA4 CTNNB1 CTNNBL1 CTSS CUX2 CX3CR1 CXADR CXCL8 CXCR4 CYBA CYP11A1 CYP17A1 CYP19A1 CYP1A1 CYP1A2 CYP1B1 CYP24A1 CYP27A1 CYP27B1 CYP2A6 CYP2B6 CYP2C19 CYP2C9 CYP2E1
CYP2J2 CYP2R1 CYP2W1 CYP3A4 CYP4F11 CYP51A1 CYP7A1 CYP7B1 DBH DBP DDAH1 DDAH2 DDC DDX5 DDX60L DENND1B DGAT1 DGAT2 DGKG DHCR7 DHX34 DIAPH2 DIO2 DLD DLK1
DNAI7 DNAJC19 DNAJC27 DOK5 DOT1L DPP10 DRD1 DRD2 DRD3 DRD4 DRD5 EBF2 ECT2 EDIL3 EDN1 EGR2 EGR3 EIF2AK4 EIF2B2 EIF2B4 EIF2B5 EIF2S1 EIF4EBP1 ELOVL2 ELOVL3
EME1 EML1 ENPP1 EPAS1 EPHA6 ERBB2 ERCC2 ERCC4 ESR1 ESR2 ESRRA ETS2 ETV5 EXOC4 EXT2 F11R F13A1 F2 F2RL1 F5 F7 FAAH FABP1 FABP2 FABP4
FABP5 FABP6 FADS1 FADS2 FAHD2A FAIM2 FANCL FAS FASN FDFT1 FER1L4 FERMT2 FFAR1 FFAR4 FGA FGB FGF21 FGFR1 FGFR1OP2 FGL1 FLRT2 FMN2 FMO1 FMO3 FMR1
FOXA2 FOXC2 FOXE1 FOXF1 FOXL1 FOXL2 FOXO1 FOXO3 FOXO4 FOXP2 FSHB FSHR FST FTO FURIN FUS FUT3 G2E3 G6PC2 GAB2 GABBR2 GABRA6 GABRB2 GAD2 GAL
GALNT10 GALNT2 GALR1 GALT GARIN1B GATA2 GATA4 GBE1 GC GCG GCK GCKR GCLC GDAP1 GDF1 GDF10 GDF11 GDF2 GDF3 GDF6 GDF7 GDF9 GFPT1 GH1 GHR
GHRH GHRHR GHRL GHSR GIP GIPR GJA4 GLIPR1 GLP1R GNAQ GNAS GNAT2 GNAT3 GNB3 GNGT2 GNPDA2 GNRH1 GNRHR GOT1 GP1BA GP2 GPAT4 GPD2 GPI GPLD1
GPR50 GPRC5B GPX1 GRB14 GRIN1 GRK3 GSDMB GSS GSTA1 GSTA2 GSTA4 GSTK1 GSTM1 GSTO1 GSTP1 GSTT1 GSTT2 GYG2 GYS2 GZMH H6PD HADHA HBE1 HDAC1 HDAC5
HFE HGF HHEX HIF1A HIVEP1 HK1 HLA-C HLA-DQA1 HLA-DQB1 HLA-DRB1 HMG20A HMGCR HMGCS1 HMGCS2 HMOX1 HNF1A HNF1B HNF4A HNF4G HNRNPK HOXB5 HP HRH1 HS6ST3 HSD11B1
HSD17B1 HSD17B12 HSD17B2 HSD17B3 HSD17B4 HSD3B1 HSD3B2 HSPA13 HSPA1A HSPA1B HSPA1L HTR1A HTR1D HTR2A HTR2B HTR2C HTR5A HTR6 IARS1 ICAM1 IDE IDI1 IFI30 IFNA7 IFNG
IFNL3 IGF1 IGF1R IGF2 IGF2BP1 IGF2BP2 IGF2BP3 IGF2R IGFALS IGFBP1 IGFBP2 IGFBP3 IGFBP4 IGFBP5 IGFBP6 IKBKG IL10 IL10RA IL13 IL15 IL15RA IL18 IL18R1 IL1A IL1B
IL1R1 IL1RN IL2 IL33 IL33R IL4 IL4R IL5RA IL6 IL6R IL6ST IL7R INHA INHBA INHBB INHBC INHBE INS INSIG1 INSIG2 INSM1 INSR INSRR IQCK IRS1
IRS2 IRS4 ISL1 ITGA2 ITGA2B ITGA9 ITGB2 ITGB3 ITGBL1 ITPR2 IVNS1ABP JADE2 JAK1 JAZF1 JUN KCNJ11 KCNJ15 KCNJ5 KCNK9 KCNN2 KCNQ1 KCTD15 KDR KIF2B KIR2DL1
KIR2DL3 KIR2DS4 KISS1 KISS1R KLF2 KLF6 KLF7 KLF9 KLHL32 KNG1 KRAS KSR2 LAMA1 LAMA4 LBP LCT LDLR LEFTY1 LEFTY2 LEP LEPR LEPROTL1 LGR5 LHB LHCGR
LHX2 LIF LIFR LIN28B LIN7C LINGO2 LIPC LIPE LIPG LMNA LOC157273 LPA LPAL2 LPGAT1 LPIN1 LPL LRGUK LRP1 LRP1B LRP4 LRP5 LTA LTC4S LTF LY86
LYPLAL1 LYZL1 MAF MAFA MAGEL2 MAOA MAOB MAP2K3 MAP2K4 MAP2K5 MAP2K6 MAPK11 MAPK14 MARK3 MAT1A MATK MC1R MC2R MC3R MC4R MCHR1 MCHR2 ME2 ME3 MEF2C
MEP1A MEPE MFAP3 MFHAS1 MGAT1 MGLL MICU1 MIF MIR148A MKKS MKRN3 MLXIPL MMAB MMACHC MMP1 MMP15 MMP2 MMP3 MMP7 MMP9 MNX1 MOK MPO MRAS MRPL9
MRPS22 MRPS33P4 MRTFB MS4A2 MSRA MSTN MT-ATP8 MT-CO1 MT-CO2 MT-CO3 MT-CYB MT-ND1 MT-ND3 MT-ND4 MT-ND4L MT-ND5 MT-ND6 MT-TA MT-TC MT-TF MT-TG MT-TH MT-TK MT-TL1 MT-TM
MT-TN MT-TP MT-TQ MT-TR MT-TS1 MT-TS2 MT-TV MT-TW MT-TY MT1X MT2A MTCH2 MTFP1 MTHFR MTIF3 MTMR9 MTNR1A MTNR1B MTR MTRR MTTP MVK MYB MYC MYCBP
MYLIP NAMPT NAP1L5 NBN NCAN NCF2 NCF4 NCOA3 NCR3 NEDD4L NEGR1 NEK2 NEK4 NEUROD1 NEUROG3 NFATC1 NFATC2 NFE2L3 NFIL3 NFKB1 NFKB2 NFKBIA NISCH NKX2-1 NKX2-2
NKX6-1 NLRP5 NMB NMU NNMT NOCT NOD2 NODAL NOG NONO NOS1 NOS1AP NOS2 NOS3 NOTCH2 NOX4 NPAP1 NPAS2 NPBWR1 NPC1 NPC1L1 NPFFR2 NPHP3 NPPA NPR3
NPY NPY1R NPY2R NPY5R NR0B2 NR1D1 NR1H2 NR1H3 NR2F2 NR3C1 NR4A2 NR5A2 NRF1 NRIP1 NRXN3 NUCB2 NUDT3 NUFIP1 OAT OGG1 OLFM4 OPRD1 OPRK1 OPRM1 OR2S2
OR4C6 OR4P4 OR7D4 ORMDL3 OSBPL11 OSBPL1A OTP P2RY1 PACS1 PAPPA PATJ PAX4 PAX5 PAX6 PCBD1 PCK1 PCK2 PCM1 PCSK1 PCSK2 PCSK9 PCYT1A PCYT2 PDC PDE10A
PDE4D PDE8B PDHA1 PDK4 PDX1 PDYN PDZK1 PEG10 PEMT PENK PER1 PER2 PER3 PEX2 PFKP PGC PGM3 PGR PGS1 PHKA2 PICALM PIK3CB PIK3R1 PITPNA PKLR
PLA2G7 PLAT PLAUR PLCG1 PLCL1 PLIN1 PLIN2 PLIN4 PLSCR1 PLTP PMCH PNMT PNPLA1 PNPLA2 PNPLA3 PNPLA4 PNPLA5 PNRC1 POC5 POF1B POLG POMC PON1 PON2 POU1F1
POU2AF1 PP13439 PPARA PPARD PPARG PPARGC1A PPARGC1B PPIE PPIF PPP1R1A PPP1R2 PPP1R3A PPP1R3B PPP2R2A PPP3CA PPP3CB PPP3CC PPY PRDM16 PRDX6 PRKAB1 PRKACB PRKAR1A PRKAR1B PRKAR2A
PRKAR2B PRKCA PRKCH PRKD1 PRKG1 PRL PRLHR PRLR PRNP PROCR PROK2 PROKR2 PRRC2A PRSS23 PRSS3 PTBP2 PTBP3 PTDSS2 PTEN PTER PTGIS PTGS1 PTH1R PTPN1 PTPN11
PTPRD PTPRF PTX3 PWRN1 PYGM PYY PYY2 QPCTL RAC1 RAC2 RARA RASAL2 RBFOX1 RBL2 RBM6 RBP4 RELA RETN RFC1 RGS6 RIC3 RMST RNASE4 RNASEL ROBO1
ROCK1 RORA RPGRIP1L RPL21P7 RPL27A RPTOR RREB1 RSPO3 RSRC1 RXRG S100A8 S1PR5 SAA4 SAP30BP SC5D SCARB1 SCD SCG3 SCG5 SCGB1A1 SCNN1A SDC3 SDC4 SDCCAG8 SDF2
SDS SEC16B SELE SELENOF SELENOH SELENOS SELENOW SELP SEM1 SERPINA12 SERPINA3 SERPINA6 SERPINB5 SERPINE1 SERPINE2 SERPINF1 SGIP1 SGK1 SH2B1 SH3BGR SH3BGRL SH3BGRL2 SH3PXD2B SHBG SHC1
SIM1 SINHCAF SIRT1 SKOR2 SLC12A7 SLC22A12 SLC22A5 SLC27A1 SLC2A1 SLC2A10 SLC2A12 SLC2A2 SLC2A4 SLC2A6 SLC2A9 SLC30A10 SLC30A8 SLC35B4 SLC39A8 SLC4A5 SLC6A14 SLC6A2 SLC6A3 SLC6A4 SLC9A6
SLCO1B1 SLIT3 SMAD1 SMAD2 SMAD3 SMAD4 SMAD5 SMAD6 SMAD7 SNHG11 SOCS1 SOCS3 SOCS7 SOD1 SOD2 SOD3 SORBS1 SOST SOX6 SP7 SPARCL1 SPAST SPRY1 SPRY2 SPSB3
SPTBN1 SQLE SRD5A1 SRD5A2 SREBF1 SREBF2 SST SSTR1 SSTR2 SSTR3 SSTR4 SSTR5 ST3GAL6 STAB1 STAR STARD3NL STAT3 STEAP4 STK33 STK39 STX1A STXBP1 SULT1A1 SULT1A2 TACC1
TAS1R2 TAS1R3 TAS2R38 TAX1BP1 TBC1D1 TBC1D22A TBCA TBXA2R TCF20 TCF7 TCF7L2 TCN2 TENT5A TF TFAP2B TGFB1 TGFB2 TGFB3 TGFBR1 TGFBR2 TGFBR3 TH THADA THBS1 THRA
THUMPD2 TIAM1 TIMP1 TLE4 TLR2 TLR4 TLR5 TM7SF3 TMEM101 TMEM108 TMEM160 TMEM18 TMEM182 TMEM212 TMEM38B TNF TNFAIP1 TNFRSF11A TNFRSF11B TNFRSF17 TNFRSF1A TNFRSF1B TNFRSF21 TNFSF11 TNKS
TNNI3K TOMM40 TP53 TPH1 TRA2B TRAP TRHR TRIB3 TRIM32 TRIM66 TRPV1 TSLP TSPAN8 TUB TXNRD1 TXNRD2 TXNRD3 UBL5 UCN UCP1 UCP2 UCP3 UGCG UGT1A1 UGT2B4
UGT2B7 USF1 USP2 VCAM1 VCAN VDR VEGFA VEGFD VGLL3 VIP VIPR2 VLDLR VPS13C VPS35L VWF WDR36 WDTC1 WFS1 WLS WNT10B WNT5B WRN WTAPP1 XBP1 XPA
ZBTB40 ZC3H4 ZFP36 ZGLP1 ZMPSTE24 ZNF483 ZNF608 ZNF71 ZPLD1 ZPR1 ZZZ3
